Hs 852.T
Homo sapiens, Enrichr library DepMap WG CRISPR Screens Broad CellLines 2019

Set type: genes whose CRISPR knockout reduces the fitness of a cancer cell line
Resource: https://depmap.org/

Genes (259):
WWTR1, DPPA5, ELOVL1, ASPSCR1, CASC3, GAL, DDN, UBE2Q1, FOXL2, TMT1A, CHLSN, GSC2, ACLY, GOLGA6B, SHOC2, EAF1, SGPP1, DDX19B, ADAM11, UBE2C, KRT17, TRNP1, LCN8, UBIAD1, WHAMM,
FNDC3B, ADNP, YME1L1, RPL22L1, BRD8, SMR3B, OR2A1, PABIR1, GPI, COX11, MIX23, TMEM82, IRS2, PRP4K, PSMD9, RPL13A, CCDC144A, PTTG1, ANKRD11, RFFL, ASF1B, TLK2, TRIM37, EGLN1, IRF4,
DIXDC1, UBE2J2, CEBPA, KRTAP10-9, PEF1, ARID1A, COL7A1, CDH2, ACTR5, ITGAV, OLFM4, NDUFS3, JHY, KRTAP9-4, TEAD1, RNF123, GOLGA8N, INS, TAPT1, HEATR3, OVCA2, KIF2C, SMG8, WDR48, OR8A1,
TEKT2, ST6GALNAC4, NPIPB6, ABHD13, UVSSA, LINC02875, CENPP, ILK, F2R, MSL1, ARID3C, DCAF15, MRM2, ZNF335, SPDYE1, TBL1XR1, STT3B, OST4, OR4N2, MEIOC, ALG12, KCNA10, TBC1D28, BTF3, ARHGEF5,
WBP1L, ATP5PF, P4HA3, TMEM242, ELMO2, BAK1, KDELR2, SOCS3, WDR86, BRIP1, PLEKHN1, GATA3, SLC35G6, GPER1, SUCO, INO80B, SMARCC1, LCN10, ATP5MC1, POLQ, ZBTB7A, TVP23C, IMPDH1, MAP2K7, GFPT1,
ATP5PB, PRSS50, ACOT12, MICOS13, EPSTI1, MRPL51, CEP152, GAB2, BBS9, GOLGA6L6, ESPN, CNTNAP1, HS6ST1, MGAT1, REXO2, RAC3, ATP5F1A, SLC25A25, SUDS3, TBC1D29P, GNPNAT1, TUBD1, ABCB10, PDCL, ARID3A,
PFDN4, PALB2, OR1E2, DNM1, COXFA4, SET, NUFIP1, CYFIP1, TEPSIN, SYNCRIP, FOXC2, NAGLU, MED31, CKS1B, DUSP22, RGPD2, ECT2L, INTS12, PAXIP1, NWD2, OR7E24, MEMO1, ASS1, MPPED1, FURIN,
RHOA, CBFB, OPA1, SMARCA4, WDTC1, KLF7, STT3A, RIC8A, USH1G, VDAC1, EIF3J, USP19, GTF3C3, OGFR, UBE2S, FBXW11, MCM10, GOLGA6L10, MDM2, UBE2G2, MAPK6, SLC4A5, SOX9, IHO1, TAF1A,
SOX10, TAF12, OR4D2, CCDC81, ZFP36L2, KPNA6, ATP5PO, IFNLR1, CDK4, HSPA8, DNAJA1, UTP6, CIZ1, NDUFS1, RARRES2, FBXW12, TWF1, UPF3A, CTAGE1, NR0B2, PAN2, CUL7, AHCYL1, TMEM167A, HCRTR1,
SAP130, TPM2, ZNF169, TAF4, MINDY2, TIGD1, KMT2D, SLC16A1, CCDC51, ARID2, CCP110, PXN, NKX2-5, CENPF, VAC14, YPEL1, UCHL5, DPPA2, CHTF18, RAB18, YIPF5, CTAGE9, ZNF506, IGSF3, TSC22D2,
ZNF24, RBAK, COX10, TAF3, SETD5, PDZK1IP1, NPIPA5, EP300, ABHD17A
